Extrapulmonary bronchus_CT1_basal cell of bronchu
Homo sapiens, Harmonizome dataset HuBMAP ASCT+B Annotations

Link: http://purl.obolibrary.org/obo/CL_1000349
Set type: cell type
Association: gene-cell type associations from curated genetic association studies
Measurement: association by various assays and literature curation

Genes (9):
- FXYD3 (FXYD domain containing ion transport regulator 3)
- CDH1 (cadherin 1)
- NGFR (nerve growth factor receptor)
- TP63 (tumor protein p63)
- EPCAM (epithelial cell adhesion molecule)
- TRPC6 (transient receptor potential cation channel subfamily C member 6)
- TSPAN1 (tetraspanin 1)
- KRT5 (keratin 5)
- ELF3 (E74 like ETS transcription factor 3)
